GO term: luciferin monooxygenase activity
Species: Drosophila melanogaster
Database: Gene Ontology annotations
Description: Catalysis of the generalized reaction: luciferin + O2 = oxidized luciferin + CO2 + light. There may be additional substrates and reactants involved in the reaction. The reaction results in light emission as luciferin returns to the ground state after enzymatic oxidation.
Identifier: GO:0045289
Synonyms: luciferase activity
Parent terms: is a monooxygenase activity
Aspect: molecular function
Evidence codes: IDA direct assay

Shown not to apply (1):
- CG6178 (uncharacterized protein): enables, IDA PMID:15033536; IDA PMID:15849423; IDA PMID:17090919; IDA PMID:19450587
